# Total Cataract MP:0010263

Organism: Mus musculus
Source: Enrichr library MGI Mammalian Phenotype Level 4 2024
Set type: genes associated with a phenotype
Resource: http://www.informatics.jax.org/

Genes (12):
- Col4a1 (collagen, type IV, alpha 1)
- Col4a2 (collagen, type IV, alpha 2)
- Cryba1 (crystallin, beta A1)
- Cryba2 (crystallin, beta A2)
- Crybb2 (crystallin, beta B2)
- Cryga (crystallin, gamma A)
- Crygd (crystallin, gamma D)
- Crygs (crystallin, gamma S)
- Gja8 (gap junction protein, alpha 8)
- Lim2 (lens intrinsic membrane protein 2)
- Mip (major intrinsic protein of lens fiber)
- Nhs (NHS actin remodeling regulator)
